calcium export from the mitochondrion
Homo sapiens, Gene Ontology annotations

A process in which a calcium ion (Ca2+) is transported out of the mitochondrial matrix, and into the cytosol.

Identifier: GO:0099093
Synonyms: calcium ion transmembrane export from mitochondrion; mitochondrial calcium release
Parent terms: is a mitochondrial calcium ion transmembrane transport; is a release of sequestered calcium ion into cytosol
Aspect: biological process
Evidence codes: IBA biological aspect of ancestor; IDA direct assay; IEA electronic annotation; IMP mutant phenotype

Genes annotated directly (4):
- GHITM (growth hormone inducible transmembrane protein): involved in, IMP PMID:35912435; IBA
- LETM1 (leucine zipper and EF-hand containing transmembrane protein 1): involved in, IDA PMID:19797662; IMP PMID:32139798; IEA
- SLC8B1 (solute carrier family 8 member B1): involved in, IDA PMID:24898248; IBA; IEA
- TMEM65 (transmembrane protein 65): involved in, IDA PMID:40200126; IDA PMID:40691517; IEA
